Organism: Homo sapiens
Source: Enrichr library Rummagene transcription factors
Set type: gene sets mined from supplementary tables of open-access papers
Resource: https://rummagene.com/

Genes (724):
AATF, ABCA7, ABCB10, ABHD2, ABL2, ACAT2, ACO2, ACTN4, ACTR1A, ADAM9, ADCY3, AFDN, AGK, AGRN, AHCY, AHNAK, AHNAK2, AIG1, AKAP9, AKR1B1, ALDH18A1, ALDH9A1, ALDOA, ALG3, ANGPTL4,
ANKRD17, ANXA1, ANXA5, ANXA6, AP2A1, APPL2, ARHGAP1, ARHGAP22, ARHGDIA, ARID4B, ARL4C, ARMC6, ARPC1A, ARPC5, ASPH, ATP1B3, ATP6V0C, ATP6V0E1, ATRX, ATXN10, ATXN2L, BANF1, BAZ1A, BAZ1B, BAZ2A,
BBLN, BCAP31, BCAR1, BCAT1, BMS1, BOD1L1, BRI3, BSG, BTN2A1, BTN2A2, BTN2A3P, BZW2, CAB39, CACUL1, CAGE1, CALU, CANT1, CAPN15, CAPN2, CAPRIN1, CAPZB, CARM1, CAST, CBX2, CBX4,
CCDC25, CCDC34, CCDC85B, CCDC91, CCHCR1, CCT2, CCT5, CD2AP, CD40, CD59, CD74, CD81, CDC37, CDC42EP4, CDCA7L, CDK11A, CDK11B, CDK6, CDYL, CELF1, CENPF, CEP164, CFDP1, CFL1, CHD4,
CHMP3, CHST14, CLIC1, CLIP1, CLPTM1, CLSPN, CLTA, CLUH, CNDP2, CNOT12, COL5A1, COLGALT1, COPS6, COPZ1, CORO1C, COX7A2L, COX8A, CRK, CS, CSDE1, CSE1L, CSNK2A1, CSNK2A3, CST3, CTCF,
CTDSP2, CTDSPL2, CTNNA1, CTSA, CTSH, CTSZ, CYB5R3, CYBC1, CYBRD1, CYP1B1, DAG1, DAP3, DBN1, DCAF7, DCBLD2, DDA1, DDX18, DDX21, DDX27, DDX41, DDX54, DEK, DHCR7, DHX29, DHX37,
DHX9, DKC1, DLG2, DNMBP, DNMT1, DNTTIP2, DPP3, DPYSL2, DST, DUSP7, DVL2, DYNC1H1, DYNLRB1, DYSF, E2F4, ECHS1, ECM1, EEA1, EEF1A2, EEF1B2, EEF2, EEF2K, EFHD2, EIF2S1, EIF3C,
EIF3CL, EIF3D, EIF3L, EIF4A1, EIF4B, EIF4G1, EIF4H, EIF5B, EIF6, ELF4, ELOVL1, ELOVL5, EMD, ENO1, ENO2, EPAS1, EPRS1, EPS8L2, ERLIN1, ERP29, ESPL1, ESYT1, ETV4, EVI5L, EXT2,
F11R, FADS2, FAM20B, FAM20C, FAM53C, FASN, FBL, FIBP, FKBP9, FKRP, FLNA, FLNB, FLNC, FLYWCH1, FMNL2, FOXO3, FSTL3, FTH1, FTL, FTSJ3, FZD1, G6PD, GADD45A, GALC, GANAB,
GAPDH, GAREM1, GAS2L1, GATAD2A, GATAD2B, GDI2, GLB1, GLO1, GNA15, GNB1, GNL2, GOLGA4, GOLPH3, GOT1, GPATCH4, GRB2, GRN, GSDME, GSS, GSTP1, GTF2F1, GTPBP2, GTPBP4, GXYLT1, H1-10,
H1-2, HCFC1, HECTD4, HEXB, HIPK2, HK1, HM13, HMBS, HMGA1, HMGXB4, HNRNPA0, HNRNPA1, HNRNPA1L2, HNRNPA1L3, HNRNPUL1, HSBP1, HSP90AA1, HSP90AA4P, HSP90B1, HSP90B2P, HSPA1A, HSPA4, HSPA5, HSPD1, HSPG2,
HSPH1, HTT, HUWE1, IARS1, IDH3B, IDS, IER5, IFRD2, IKBIP, ILDR2, IMPDH2, INF2, INSR, INTS3, IPO4, IPO5, IPO7, IQGAP1, IRX3, ITGB1, ITPR3, ITSN2, JMJD1C, KIF22, KIF5B,
KLC1, KLF6, KLHL18, KLHL21, KNL1, KPNA2, KTN1, LAMTOR1, LARP1, LDHA, LDLRAD3, LEMD2, LGALS1, LIF, LMF2, LMNA, LMNB2, LONP1, LRBA, LRCH4, LRFN3, LRRC59, LUC7L3, M6PR, MACF1,
MAD1L1, MAML1, MAP2K1, MAPKAPK3, MATR3, MBOAT7, MCM3, MCM5, MCMBP, MDH2, MDN1, MEAK7, MECR, METTL16, METTL9, MGAT2, MGAT4B, MICAL2, MICAL3, MID1IP1, MMAB, MORF4L1, MPI, MPZL1, MRPL34,
MRPS5, MRRF, MSANTD3, MSRB3, MTHFD1L, MYCBP2, MYDGF, MYH9, MYL6, MYL9, MYO10, MYO18A, MYO1C, MYO9B, NAGS, NAP1L1, NAP1L4, NAPA, NBEAL1, NCAPD2, NCAPH2, NCLN, NCOR1, NCS1, NDUFA8,
NDUFB7, NES, NET1, NFIX, NHERF1, NIBAN1, NIPAL3, NME1, NMT1, NOB1, NONO, NOXRED1, NPM1, NR1H2, NSRP1, NT5DC2, NUDC, NUP153, NUP155, NUP50, NUP93, ODC1, OTUD4, OXSR1, P4HB,
PA2G4, PABPC4, PACSIN3, PAK4, PARP1, PDCD6IP, PDIA4, PDIA6, PDLIM5, PDS5A, PEBP1, PEPD, PEX19, PFDN1, PFDN5, PFN1, PGAM1, PGAM4, PGK1, PGLS, PHB1, PHB2, PHF14, PHF20L1, PHF23,
PHF3, PI4KA, PIGO, PIN1, PITPNB, PJVK, PKM, PLEC, PLIN3, PLP2, PLXND1, PMP22, PNPLA6, POGLUT3, POLD2, POLDIP3, POLE3, POLR1A, POLR1E, POLR2A, POP1, POR, PPDPF, PPIB, PPME1,
PPP1R12A, PPP1R9B, PPP2R2D, PPP4R2, PPP5C, PPP6R3, PRDX3, PREB, PRKAR1A, PRKCSH, PRMT2, PRMT5, PRRC2A, PSAP, PSD3, PSMA7, PSMC3, PSMD11, PSMD3, PSMF1, PTDSS1, PTPN1, PTPN11, PTPN14, PTPN23,
PTPRF, PUF60, PUS1, PVR, PYCR1, PYCR2, QSOX1, RAB11FIP2, RAB13, RAB5C, RABL6, RAC2, RAD23B, RAD54L2, RAI1, RALA, RALBP1, RANBP1, RAPH1, RAVER1, RB1CC1, RBFOX2, RBM25, RBM39, RCE1,
RCN2, RDX, REEP5, RELT, REPIN1, RER1, REXO2, RHOC, RHOG, RIC8A, RIMS2, RIN3, RNF103-CHMP3, RNF216, RNF26, RNF4, RNF40, RNH1, ROCK1, RPL12, RPL13, RPL15, RPL18, RPL18A, RPL19,
RPL27, RPL27A, RPL28, RPL29, RPL3, RPL30, RPL31, RPL32, RPL36, RPL37A, RPL37AP8, RPL39, RPL4, RPL6, RPL7A, RPL8, RPLP0, RPLP0P6, RPLP1, RPLP2, RPS11, RPS13, RPS14, RPS15, RPS16,
RPS19, RPS2, RPS21, RPS23, RPS25, RPS3, RPS5, RPS6, RRP1B, RRP7A, RRP7BP, RSF1, RSL1D1, RTL8A, RTL8B, RTL8C, RUNX1, S100A4, S100A6, SACK1G, SAP130, SART1, SASH1, SCRIB, SDHA,
SEC16A, SEC31A, SEC62, SELENOF, SENP3, SENP6, SEPHS1, SEPTIN9, SERPINH1, SETD7, SF3A3, SH3BGRL3, SHC1, SHKBP1, SHOC2, SHPK, SLC1A5, SLC25A1, SLC25A43, SLC25A5, SLC2A1, SLC35B1, SLC35B2, SLC38A10, SLC3A2,
SLC49A3, SLC4A1AP, SLC7A1, SLC7A2, SLC7A5, SLK, SLTM, SLU7, SMAP1, SMARCA4, SMARCC1, SMC4, SMDT1, SMPD4, SORBS3, SPDEF, SQSTM1, SREK1, SRM, SRRM1, SRSF2, SRSF9, STK38, SUGP2, SUGT1,
SUN1, SUN2, SURF6, SYMPK, SYNE3, TAGLN2, TALDO1, TBC1D9B, TBCD, TCEA1, TCFL5, TCP1, TEAD3, TENT5C, TFDP1, TFDP3, TFRC, THAP11, THBS1, THOP1, THRAP3, TK1, TM9SF4, TMED10, TMEM185A,
TMUB2, TMX2, TNFRSF21, TNPO2, TNPO3, TOP1, TOP2A, TOR3A, TOR4A, TOX4, TPI1, TPX2, TRAPPC10, TRIM25, TRIM28, TRIM44, TRIM65, TSN, TTLL12, TUBB, TUBB6, TUT4, TXNRD1, UACA, UBA52,
UBE2G2, UBE2O, UBE3A, UBN1, UBN2, UBXN4, UCHL3, UGGT1, UHRF1, UNC13D, UPF1, UPF2, UPF3A, UQCRB, USP1, USP36, USP7, USP9X, UTP20, UTRN, VANGL1, VAPB, VAT1L, VIM, VPS51,
VSIR, WARS1, WASF2, WDR43, WDR82, WDR83, WNT7B, XPNPEP1, XPO4, YBX1, YBX3, YLPM1, ZBTB4, ZBTB44, ZCRB1, ZMIZ1, ZMIZ2, ZNF428, ZNF512B, ZNF574, ZNFX1, ZWINT, ZYX, ZZEF1

Gene list: PMC8807392-41375 2021 1393 MOESM2 ESM.xlsx-data integration-YBX1 iCLIP-targets YBX1
Study: PMC8807392
